Relations of Homo sapiens MAPKBP1 in curated interaction databases, through Pathway Commons

MAPKBP1 interacts with ADAM12 (IntAct/BioGRID) [PMID 32296183]; ADAMTSL4 (IntAct/BioGRID) [PMID 25416956, 32296183]; ALG13 (IntAct/BioGRID) [PMID 25416956]; APTX (IntAct/BioGRID/HPRD) [PMID 16713569]; CRYAA (BioGRID) [PMID 24453475]; CTDSP1 (IntAct/BioGRID) [PMID 32296183]; CYSRT1 (IntAct/BioGRID) [PMID 32296183]; FOXN1 (IntAct/BioGRID) [PMID 32296183]; FXR1 (IntAct/BioGRID) [PMID 21653829]; FXR2 (IntAct/BioGRID) [PMID 21653829]; GLRX3 (IntAct/BioGRID) [PMID 25416956, 32296183]; HNRNPH1 (BioGRID) [PMID 26760575]; HOXA1 (IntAct/BioGRID) [PMID 32296183]; KEAP1 (IntAct/BioGRID) [PMID 25416956]; KPRP (IntAct/BioGRID) [PMID 32296183]; KRT31 (IntAct/BioGRID) [PMID 25416956, 32296183]; KRT34 (IntAct/BioGRID) [PMID 32296183]; KRT35 (IntAct/BioGRID) [PMID 32296183]; KRT38 (IntAct/BioGRID) [PMID 32296183]; KRT40 (IntAct/BioGRID) [PMID 25416956]; KRT86 (IntAct/BioGRID) [PMID 32296183]; KRTAP1-1 (IntAct/BioGRID) [PMID 32296183]; KRTAP1-3 (IntAct/BioGRID) [PMID 32296183]; KRTAP10-1 (BioGRID) [PMID 25416956]; KRTAP10-3 (BioGRID) [PMID 25416956].
MAPKBP1 interacts with KRTAP10-7 (IntAct/BioGRID) [PMID 25416956, 32296183]; KRTAP10-8 (IntAct/BioGRID) [PMID 25416956, 32296183]; KRTAP10-9 (IntAct/BioGRID) [PMID 25416956]; KRTAP12-3 (IntAct/BioGRID) [PMID 32296183]; KRTAP13-1 (BioGRID) [PMID 32296183]; KRTAP26-1 (IntAct/BioGRID) [PMID 32296183]; KRTAP3-1 (IntAct/BioGRID) [PMID 32296183]; KRTAP3-2 (IntAct/BioGRID) [PMID 25416956]; KRTAP4-12 (IntAct/BioGRID) [PMID 25416956, 32296183]; KRTAP5-6 (IntAct/BioGRID) [PMID 32296183]; KRTAP5-7 (IntAct/BioGRID) [PMID 32296183]; KRTAP5-9 (IntAct/BioGRID) [PMID 25416956, 32296183]; KRTAP6-3 (BioGRID) [PMID 32296183]; KRTAP9-2 (IntAct/BioGRID) [PMID 25416956]; KRTAP9-3 (IntAct/BioGRID) [PMID 32296183]; KRTAP9-4 (IntAct/BioGRID) [PMID 25416956]; MAP4 (BioGRID) [PMID 35271311]; MAPK10 (HPRD) [PMID 10471813]; MAPK8 (HPRD) [PMID 10471813]; MAPK9 (HPRD) [PMID 10471813]; MDFI (IntAct/BioGRID) [PMID 25416956, 32296183]; MEOX2 (IntAct/BioGRID) [PMID 25416956, 32296183]; METTL15 (IntAct/BioGRID) [PMID 32296183]; MYOG (IntAct/BioGRID) [PMID 32296183]; NBPF19 (BioGRID) [PMID 32296183].
MAPKBP1 interacts with NOTCH2NLA (IntAct/BioGRID) [PMID 25416956, 32296183]; NOTCH2NLC (IntAct) [PMID 32296183]; PLA2G10 (IntAct/BioGRID) [PMID 32296183]; PLSCR3 (IntAct/BioGRID) [PMID 32296183]; PMVK (BioGRID) [PMID 35271311]; RBCK1 (IntAct/BioGRID) [PMID 32296183]; RGS20 (IntAct/BioGRID) [PMID 25416956]; SIAH1 (IntAct/BioGRID) [PMID 25416956]; SPRY2 (IntAct/BioGRID) [PMID 25416956]; SPRY3 (IntAct/BioGRID) [PMID 32296183]; TCF12 (IntAct/BioGRID) [PMID 25416956]; TCF4 (IntAct/BioGRID) [PMID 25416956, 32296183]; TEKT5 (IntAct/BioGRID) [PMID 32296183]; TEX11 (IntAct/BioGRID) [PMID 25416956, 32296183]; TOP3B (BioGRID) [PMID 35748872]; TRIM27 (IntAct/BioGRID) [PMID 25416956]; TRIM42 (IntAct/BioGRID) [PMID 32296183]; TRIP6 (IntAct/BioGRID) [PMID 25416956]; WDR62 (IntAct/BioGRID) [PMID 26496610]; YPEL5 (IntAct/BioGRID) [PMID 32296183]; ZNF34 (BioGRID) [PMID 32296183].